# cell cortex (GO:0005938)

Organism: Mus musculus
Source: miEAA, GO Annotations indirect mature

microRNAs (175):
mmu-miR-466n-5p, mmu-miR-466m-3p, mmu-miR-1894-5p, mmu-miR-466d-5p, mmu-miR-760-5p, mmu-miR-200b-3p, mmu-miR-497a-5p, mmu-miR-155-5p, mmu-miR-3076-5p, mmu-miR-466k, mmu-miR-7b-5p, mmu-miR-15b-5p, mmu-miR-199a-5p, mmu-miR-5125, mmu-miR-297a-5p, mmu-miR-203-3p, mmu-miR-295-3p, mmu-miR-15a-5p, mmu-miR-1907, mmu-miR-291a-3p, mmu-miR-709, mmu-miR-541-5p, mmu-miR-195a-5p, mmu-miR-539-5p, mmu-miR-30d-5p,
mmu-let-7b-5p, mmu-miR-466p-5p, mmu-miR-696, mmu-miR-503-5p, mmu-miR-149-5p, mmu-miR-1264-3p, mmu-miR-329-3p, mmu-miR-302d-3p, mmu-miR-181a-5p, mmu-miR-3470b, mmu-miR-410-3p, mmu-miR-495-3p, mmu-miR-26a-1-3p, mmu-miR-466d-3p, mmu-miR-292a-3p, mmu-miR-210-3p, mmu-miR-466i-5p, mmu-miR-3110-5p, mmu-miR-377-3p, mmu-miR-409-5p, mmu-miR-674-5p, mmu-miR-290a-3p, mmu-miR-3073a-5p, mmu-miR-466f, mmu-miR-133a-3p,
mmu-miR-3064-5p, mmu-miR-669m-5p, mmu-miR-204-5p, mmu-miR-3967, mmu-miR-302b-3p, mmu-miR-466l-5p, mmu-miR-26a-5p, mmu-miR-7a-2-3p, mmu-miR-19b-3p, mmu-miR-3082-5p, mmu-miR-30e-5p, mmu-miR-143-5p, mmu-miR-129-2-3p, mmu-miR-122-5p, mmu-miR-690, mmu-miR-5121, mmu-miR-339-5p, mmu-miR-677-5p, mmu-miR-582-3p, mmu-miR-425-5p, mmu-miR-297b-5p, mmu-miR-132-3p, mmu-miR-670-5p, mmu-miR-342-3p, mmu-miR-345-3p,
mmu-miR-1934-5p, mmu-miR-324-3p, mmu-miR-200a-3p, mmu-miR-758-3p, mmu-miR-344d-3p, mmu-miR-669e-5p, mmu-miR-3085-3p, mmu-miR-129-5p, mmu-miR-466j, mmu-miR-384-5p, mmu-miR-7a-1-3p, mmu-miR-362-3p, mmu-miR-34b-5p, mmu-miR-363-5p, mmu-miR-1896, mmu-miR-223-3p, mmu-miR-5135, mmu-miR-1192, mmu-miR-3064-3p, mmu-miR-466h-5p, mmu-miR-208a-5p, mmu-miR-687, mmu-miR-466l-3p, mmu-miR-3060-3p, mmu-miR-302a-3p,
mmu-miR-30c-5p, mmu-miR-5099, mmu-miR-466o-3p, mmu-miR-684, mmu-miR-434-3p, mmu-miR-668-3p, mmu-miR-3102-3p, mmu-miR-362-5p, mmu-miR-466i-3p, mmu-miR-3102-5p, mmu-miR-3473c, mmu-miR-1199-5p, mmu-miR-466a-3p, mmu-miR-17-5p, mmu-miR-1954, mmu-miR-297c-5p, mmu-miR-467a-5p, mmu-miR-1195, mmu-miR-338-3p, mmu-miR-494-3p, mmu-miR-692, mmu-miR-883a-5p, mmu-miR-24-3p, mmu-miR-214-3p, mmu-miR-3963,
mmu-miR-10a-5p, mmu-miR-141-3p, mmu-miR-431-5p, mmu-miR-804, mmu-miR-343, mmu-miR-294-3p, mmu-miR-10b-5p, mmu-miR-21a-3p, mmu-miR-30a-5p, mmu-miR-344e-3p, mmu-miR-466q, mmu-miR-706, mmu-miR-322-5p, mmu-miR-3058-5p, mmu-miR-466a-5p, mmu-miR-124-3p, mmu-miR-883b-3p, mmu-miR-665-3p, mmu-miR-5098, mmu-miR-105, mmu-miR-301b-3p, mmu-miR-466m-5p, mmu-miR-5120, mmu-miR-9-5p, mmu-miR-883a-3p,
mmu-miR-1187, mmu-miR-680, mmu-miR-185-5p, mmu-miR-3473d, mmu-miR-30b-5p, mmu-miR-16-5p, mmu-miR-218-5p, mmu-miR-3087-3p, mmu-miR-136-5p, mmu-miR-669d-5p, mmu-miR-340-5p, mmu-miR-142a-3p, mmu-miR-3089-5p, mmu-miR-1190, mmu-miR-129-1-3p, mmu-miR-19a-3p, mmu-miR-466f-3p, mmu-miR-203-5p, mmu-miR-876-5p, mmu-miR-205-5p, mmu-miR-759, mmu-miR-211-5p, mmu-miR-31-5p, mmu-miR-466e-5p, mmu-miR-653-5p
